# hemostasis (GO:0007599)

Organism: Homo sapiens
Source: miEAA, GO Annotations indirect mature

microRNAs (58):
- hsa-miR-4777-5p
- hsa-miR-20a-3p
- hsa-miR-124-3p
- hsa-miR-3939
- hsa-miR-6508-5p
- hsa-miR-603
- hsa-miR-550a-3p
- hsa-miR-890
- hsa-miR-652-5p
- hsa-miR-5189-3p
- hsa-miR-218-5p
- hsa-miR-520c-5p
- hsa-miR-6818-3p
- hsa-miR-4786-5p
- hsa-miR-593-3p
- hsa-miR-518e-5p
- hsa-miR-4524a-3p
- hsa-miR-8485
- hsa-miR-3681-3p
- hsa-miR-519b-5p
- hsa-miR-6831-3p
- hsa-miR-193b-3p
- hsa-miR-519c-5p
- hsa-miR-6782-3p
- hsa-miR-1-3p
- hsa-miR-34a-5p
- hsa-miR-331-3p
- hsa-miR-519a-5p
- hsa-miR-200c-5p
- hsa-miR-6728-3p
- hsa-let-7b-5p
- hsa-miR-1180-3p
- hsa-miR-182-3p
- hsa-miR-6732-3p
- hsa-miR-145-5p
- hsa-miR-518f-5p
- hsa-miR-671-5p
- hsa-miR-378a-5p
- hsa-miR-128-3p
- hsa-miR-523-5p
- hsa-miR-760
- hsa-miR-92b-5p
- hsa-miR-155-5p
- hsa-miR-17-5p
- hsa-miR-1296-5p
- hsa-miR-526a-5p
- hsa-miR-518d-5p
- hsa-miR-149-5p
- hsa-miR-1229-3p
- hsa-miR-8067
- hsa-miR-216a-3p
- hsa-miR-346
- hsa-miR-296-3p
- hsa-miR-26b-5p
- hsa-miR-522-5p
- hsa-miR-4724-3p
- hsa-miR-6895-3p
- hsa-miR-6760-3p
